Organism: Mus musculus
Source: Enrichr library Allen Brain Atlas 10x scRNA 2021
Set type: marker genes of a cell type
Resource: https://portal.brain-map.org/

Up-regulated or higher (207):
1600020E01Rik, 1700024F20Rik, 4933406I18Rik, 9530026P05Rik, Acaca, Ackr1, Actl6a, Acvr1c, Agfg2, Angptl6, Ano6, Arl14ep, Arl4a, Armc9, Armh3, Asphd2, Atf6, Bag4, C2cd2, C2cd2l, C2cd3, Camkk1, Cbfa2t2, Ccdc106, Ccdc148,
Ccdc191, Ccdc30, Ccdc57, Cdon, Cep20, Cfap54, Cfap74, Chd4, Cinp, Cops7b, Crtc1, Csf2ra, Csnk2a1, Ctdspl, Cul9, Cyld, D630045J12Rik, Dek, Dhx30, Diaph1, Dnajb4, Drc1, Dusp12, Dusp18, Dusp26,
Dync2h1, Dync2i2, Dynlt2a2, Eif3e, Epb41l4b, Exosc1, Faah, Faap20, Fam241b, Fbxl20, Fcor, Fhit, Fndc9, Fntb, Galc, Gfra4, Ghr, Gin1, Glra3, Glt8d1, Gm15965, Gm19710, Gm1976, Gm20275, Gm20687,
GM26518, GM26699, Gm26724, GM26733, GM26804, GM26836, Gm27241, Gm30054, Gm37240, Gm42984, Gm44151, Gm45435, Gm45441, GM47283, Gm48512, Gm5577, Gmcl1, Gon4l, Gpr85, Greb1l, Gstz1, Gucy1a1, H2ax, Hace1, Hlcs,
Hmbs, Hrk, Ift122, Igfbp6, Iqce, Itga8, Itgav, Itpa, Jph1, Jpt1, Katnal2, Katnip, Elk1, Kcnq1, Kctd1, Kctd4, Kdm6a, Lancl1, Lcorl, Limd2, Lman2l, Lratd1, Lrrcc1, Mapk3, Mblac2,
Mccc1, Med6, Mettl17, Mettl23, Mettl25b, Mettl9, Mfsd11, Micu2, Mok, Morn1, Mttp, Naaladl2, Nagk, Nat14, Drg1, Nectin3, Nt5c2, Nudt13, Odf2, Otof, Pced1b, Pdk1, Phka2, Pitpnm2, Plppr3,
Plvap, Ppil2, Ppp1r13b, Prex1, Prrg1, Rad52, Rapgef4os1, Rbm4b, Rbm7, Rfx3, Rgs2, Rilpl1, Rilpl2, Rnf169, Rps6ka2, Rragd, Sesn1, Sgsm2, Shc2, Slc16a11, Slc7a6, Smad3, Smoc2, Sorbs2os, Sowaha,
Spats2l, Sptbn4, Srxn1, Strada, Syn3, TAZ, Tfcp2, Tmem158, Tmem164, Tmod1, Tom1l1, Tram1, Tsc1, Ube2e3, Ube2i, Ube4bos1, Ubxn11, Usp2, Vps9d1, Whr1, Ypel4, Zc3h7a, Zdhhc1, Zfp335os, Zfp697,
Zfp704, Zfp810, Zfp932, Zfp933, Zfp950, Zmiz1os1, Znhit3

Down-regulated or lower (10):
Agbl4, Chd5, Clstn3, Efr3a, Fat3, Gabrg3, Hcn1, Peg3, Slc2a13, Zfp385b

Gene set: Mouse 170 L2/3 IT CTX
